Organism: Homo sapiens
Source: Enrichr library Reactome 2022
Set type: genes taking part in a curated pathway
Resource: https://reactome.org/download-data

Genes (28):
TUBA4A TUBA3D CCT4 PFDN6 TUBB2B CCT2 PFDN1 TCP1 CCT6B PFDN4 TUBB TUBB2A CCT7 CCT5 TUBB3 TUBB4B TUBA1C CCT3 TUBB6 CCT6A CCT8 TUBA1A PFDN5 TUBA3C VBP1
POTEF PFDN2 TUBB4A

Gene set: Prefoldin Mediated Transfer Of Substrate To CCT/TriC R-HSA-389957
